# deg146352

Organism: Homo sapiens
Source: Enrichr library Enrichr Users Contributed Lists 2020
Set type: gene lists contributed by users
Resource: https://maayanlab.cloud/Enrichr

Genes (277):
MATK, DNASE1L3, IKZF1, PNPLA7, MS4A6A, ALG11, PLA2G3, HRNR, IGFL4, COMP, TUBB, HS3ST3A1, DEFB103A, CYTIP, AMY1C, GATB, CH25H, SACK1D, RAC2, AMT, CD3D, FXYD3, ASPRV1, CAMP, SPRR1B,
FBN2, PRG4, AZGP1, EIF1AY, SHANK3, C1R, GPRIN1, CCL17, HLA-DRB1, LCE3B, GJB4, CCL22, TNFRSF25, GPR183, PLEK, OLFM1, GZMH, FUT2, RASGRP1, PRSS22, IFI27, KRT6A, ZDHHC11, SSC5D, SQLE,
MNDA, ALOX5AP, AQP9, IGFL3, TYROBP, FNDC1, HLA-DQA2, CST7, THBD, SOX2, PCOLCE2, IL7R, SIK1, GABRP, LTB, SPRR2F, HLA-DRB5, PRKX, HCST, PCDH7, PARP9, LYZ, SERPINB3, MSMB, LCE1C,
CD247, LCN2, AMY2B, CCL2, SELE, LCE3A, CCL3L3, TNNI2, FOSB, LCE1B, N4BP2L2, F13A1, SPINK7, NELL2, ARPC1B, SFRP4, DHRS9, AMY1B, CPVL, JAML, CDH3, PSORS1C2, ELMOD1, CD209, MMP12,
FCRLA, UGT1A8, IFI27L1, MMP25, KRT6C, GOLGA7B, TMEM107, SPRR2G, GSTT1, RGS11, CCN2, EXPH5, C1QC, HAVCR2, AMFR, CCR7, KRT6B, ABHD12B, CCL1, LCE3D, EIF1AX, OAS2, EPSTI1, BIRC3, DSC2,
HAS3, PRKY, ADAM19, ZDHHC11B, MS4A6E, SPRR2B, CD163, TMPRSS4, LYN, PRSS53, RGS1, MMP9, DEFB4A, EPN3, FUT2BP, LIPG, CSF2RA, SIAE, CHURC1, FPR3, CILP, COL6A6, LCE3E, LYPD2, PI16,
SPRR2A, KRT17, COL6A5, RNASE1, KRT16, KPNA2, SLAMF1, CCL5, HSD3B1, RORA, ADCY4, TRIM15, NABP1, S100A7P3, CD48, TNNT2, IL13RA2, ANGPTL4, FPR2, EHF, HSD3B2, TNC, HLA-DQB2, CCL3L1, AMY1A,
AHSA2P, CCL18, ITGB2, NUPR1, SRGN, C1QB, GPR68, CACNA1H, CA2, D2HGDH, LGALS3BP, UGT1A9, IRF8, SLC46A2, LTF, CD53, RPL14, IFI27L2, HLA-DRB4, CD8A, ITK, SPRR2E, CLEC10A, PRSS27, FYB1,
SLN, DSG3, TMEM74B, LCE3C, FABP4, XIST, KDM5D, OAS3, KLK6, GZMB, DEFB4B, CCL19, LEPR, EGFL6, GJB2, ANXA9, UPK1A, SOD2, NRBP2, LCE1E, HLA-DRB3, CSAD, UBD, WDR11, SLA,
CHP2, KIFC2, PSMB9, PYHIN1, ATP12A, SPOCK2, BTC, UGT1A7, TYMP, KCNS1, SNX10, MARCHF6, ST6GAL1, HLA-DRA, CTSC, CD24, INA, AMY2A, CD2, SPRR2D, KYNU, NKTR, OVGP1, HLA-DQA1, SERPINA12,
UGT1A10, LCP1, SERPINB4, IGFL2, ARHGAP33, FOS, ACKR2, F3, VCAM1, FLG2, CCL3, SAMSN1, HLA-DQB1, S100A7, LUC7L3, ADAM8, CD74, AKR1B15, DOCK2, DEFB103B, TEX101, TMPRSS11D, OASL, S100A7A, AKR1B10,
SERPINB1, NWD2
